# PMC3139189__F2

Organism: Homo sapiens
Source: Harmonizome dataset PFOCR Pathway Figure Associations 2024
Set type: pathway
Association: protein-pathway associations extracted from figures in published literature
Measurement: association by literature curation

B1/Fak/Src integrin signaling, cell survival, and suppression of anoikis (Pathway Figure Optical Character Recognition, )

Genes (8):
- BAD (BCL2 associated agonist of cell death)
- BMF (Bcl2 modifying factor)
- DAPK1 (death associated protein kinase 1)
- FYN (FYN proto-oncogene, Src family tyrosine kinase)
- GRB2 (growth factor receptor bound protein 2)
- ILK (integrin linked kinase)
- PDK1 (pyruvate dehydrogenase kinase 1)
- SRC (SRC proto-oncogene, non-receptor tyrosine kinase)

Study: PMC3139189
Link: https://pfocr.wikipathways.org/figures/PMC3139189__F2.html
